Curated Gene Ontology annotations of one organism
Evidence codes: ISS sequence or structural similarity

mitochondrial inner membrane (cellular component, GO:0005743)
- MT-CO2 (Cytochrome c oxidase subunit 2): located in, ISS

respiratory chain complex IV (cellular component, GO:0045277)
- MT-CO2: part of, ISS

cytochrome-c oxidase activity (molecular function, GO:0004129)
- MT-CO2: enables, ISS; contributes to, ISS

Organism: Lophuromys flavopunctatus
